Gene signatures from one study
Organism: Homo sapiens
Source: MSigDB 2026.2.Hs, chemical and genetic perturbations
Publication: Moreaux J et al., PMID 15827134

B-cell activating factor (BAFF) and a proliferation-inducing ligand (APRIL) have been shown to promote multiple myeloma (MM) cell growth. We show that the main site of production for BAFF and APRIL is the bone marrow (BM) environment, and that production is mainly by monocytes and neutrophils. In addition, osteoclasts produce very high levels of APRIL, unlike BM stromal cells. Myeloma cells (MMCs) express TACI (transmembrane activator and calcium modulator and cyclophilin ligand interactor), the receptor of BAFF/APRIL, at varying levels. TACI expression is a good indicator of a BAFF-binding receptor. Expression data of purified MMCs from 65 newly diagnosed patients have been generated using Affymetrix microarrays and were analyzed by supervised clustering of groups with higher (TACI(hi)) versus lower (TACI(lo)) TACI expression levels. Patients in the TACI(lo) group had clinical parameters associated with bad prognosis. A set of 659 genes was differentially expressed between TACI(hi) and TACI(lo) MMCs. This set makes it possible to efficiently classify TACI(hi) and TACI(lo) MMCs in an independent cohort of 40 patients. TACI(hi) MMCs displayed a mature plasma cell gene signature, indicating dependence on the BM environment. In contrast, the TACI(lo) group had a gene signature of plasmablasts, suggesting an attenuated dependence on the BM environment. Taken together, our findings suggest using gene expression profiling to identify the group of patients who might benefit most from treatment with BAFF/APRIL inhibitors.

MOREAUX_B_LYMPHOCYTE_MATURATION_BY_TACI_DN
Genes down-regulated in normal bone marrow plasma cells (BMPC) compared to polyclonal plasmablasts (PPC) that also distinguished multiple myeloma (MM) samples by expression of levels of TACI. Source: Table 4S.
75 genes: MRPS12, HAUS1, CHMP4A, TYMS, CCT2, PAAF1, EDRF1, MCM2, RACGAP1, FSAF1, RNF7, NDUFA13, PTPMT1, UTP4, EZH2, RAN, AIMP2, NCAPD3, ASF1A, EIF3G, SLC16A1, CHCHD1, TMEM126A, CEP295, CDC23, C1QBP, EFTUD2, TEFM, TSLIG3B, FIBP, KEAP1, CEP152, IP6K2, IARS1, CHEK1, CCT5, DKC1, TIMM50, AASDHPPT, TENT2, IREB2, NUDT5, NOMO1, PRKDC, MALSU1, G3BP1, SGO2, IK, RFX7, PPP1R12A, CMC1, EBNA1BP2, NUDCD2, ZNF367, TBCB, CYP2R1, GPHRB, SSBP1, DDX1, NMT1, THYN1, PSMD8, LAP3, LSM5, CDK1, TDP2, KLF13, LSM4, EMC4, SLC38A1, MRPL43, NASP, BARD1, TMEM165, RPL26L1

MOREAUX_B_LYMPHOCYTE_MATURATION_BY_TACI_UP
Genes up-regulated in normal bone marrow plasma cells (BMPC) compared to polyclonal plasmablasts (PPC) that also distinguished multiple myeloma (MM) samples by expression of levels of TACI (TNFRSF13B). Source: Table 3S.
89 genes: AKAP7, AKR1C1, AMN, AZGP1, B4GALT1, BIRC7, C1QL1, C3AR1, CAPS, CDKN1C, CEBPA-DT, CEP170B, COL11A2, CTAGE9, CTRB2, CXCL1, DAO, DDIT3, DDR1, DMTN, DSP, EPHB4, EPHB6, FMOD, GABBR1, GGTA1, GIT1, GNA11, GNAQ, GSTA4, HMCES, HMGA1P4, HRK, HS3ST2, HYI, KCNH2, KHSRP, LINC02574, LMNA, LRMDA, MAMLD1, MAN1C1, MAP2K3, MAPK1, MAPK8IP2, MBP, MGC16275, MIR23AHG, MIR3147HG, MIR9-1HG, MITF, MOB3A, MRC2, MYZAP, NAP1L1, NOXA1, NPEPL1, NPPA, NTRK3, NUP210, ODAD3, PDGFB, PHF1, PI16, PICK1, PIK3CD, PINK1, PLAUR, PLXNA1, POFUT2, POU2F2, PPFIA3, PRX, PTBP3, PYGL, RAB11B, RAB11FIP1, RHPN1, RPL37A, SASH1, SLC6A8, SNN, SNTA1, SPAG8, SPATA2L, STYK1, TRIOBP, TUBB2B, USP27X-DT

MOREAUX_MULTIPLE_MYELOMA_BY_TACI_DN
Down-regulated genes distinguishing in multiple myeloma (MM) samples with lower expression of TACI. Source: Table 2S.
174 genes: AASDHPPT, ABHD3, ACD, ACTL6A, ACTR6, AFG2B, AIMP2, ANAPC10, ANKRD49, ASF1A, ATP5MG, AVL9, BARD1, BKGD, BTBD1, BUB3, C1QBP, CCT2, CCT5, CDC23, CDIN1, CDK1, CEP152, CEP295, CEP57, CHCHD1, CHEK1, CHMP4A, CMC1, COMMD4, CYP2R1, DARS1, DBF4, DDX1, DDX18, DDX31, DENND4A, DHX29, DKC1, DNAJB14, DUXAP8, EBNA1BP2, EDRF1, EFTUD2, EIF3G, EIF3M, ELAC1, EMC4, EOGT, ERCC1, EZH2, FANCF, FEM1B, FIBP, FSAF1, G3BP1, GCSH, GEMIN5, GLT8D1, GPHRB, GUSBP14, HAUS1, HIKESHI, IARS1, IFT57, IFT74, IK, ILF3, IP6K2, IREB2, KEAP1, KLF13, KRIT1, LAP3, LEMD3, LRRC40, LSM4, LSM5, MALSU1, MATR3, MBD4, MCM2, MCM3AP, MET, MINDY3, MINPP1, MPHOSPH9, MRPL19, MRPL43, MRPL50, MRPS12, MYLIP, NAA50, NADSYN1, NASP, NCAPD3, NCLN, NDUFA13, NMT1, NNT, NOL8, NOMO1, NUDCD2, NUDT5, ORC5, OTUD6B, PAAF1, PAIP1, PAK1IP1, PAPOLA, PDCD6, PEX1, PFDN4, PHYKPL, PMS2P3, PPIP5K2, PPP1R12A, PPP2R5C, PRKDC, PSMA3, PSMC4, PSMD8, PTPMT1, RACGAP1, RAN, RFX7, RIOX2, RNF111, RNF7, RPL26L1, RSF1, RUVBL2, SEM1, SF3B2, SGO2, SKIC8, SLC16A1, SLC25A36, SLC33A1, SLC38A1, SMARCA4, SNRPD1, SNX19, SPAST, SSBP1, STAM2, TAF2, TATDN1, TBCB, TDP2, TEFM, TENT2, TERF1, THYN1, TIMM29, TIMM50, TLE4, TMA16, TMEM126A, TMEM135, TMEM165, TMEM267, TRIB1, TSHZ1, TSLIG3B, TYMS, UPF3A, UTP4, YJU2, ZBTB35, ZCCHC10, ZNF277, ZNF367, ZNF567

MOREAUX_MULTIPLE_MYELOMA_BY_TACI_UP
Up-regulated genes distinguishing in multiple myeloma (MM) samples with higher expression of TACI. Source: Table 1S.
383 genes: TUBB2B, HAMP, EEF1A2, RGS12, FA2H, FOXF2, KHSRP, ARHGEF15, IKZF4, FXYD2, RHPN1, NECTIN2, PIWIL2, MBP, C3AR1, OASL, PIK3R2, RPL6P17, ACRV1, NUAK1, CLDN10, HSPA6, NEUROD2, CLEC4M, TIFAB, SZRD1, FMO2, ARL4D, LBH, MMRN2, SOX12, SNAPC2, MSC, GZMB, RAB11FIP1, SCRG1, DNAJB5, AAK1, POU2F2, GNAQ, NPPA, ETV1, CASZ1, GPR12, C6orf47, CAPN5, TRPM3, HYI, MYZAP, APAF1, SLC6A13, PLEKHA5, OR1F1, B4GALT1, SLC1A7, PBX2, PKNOX2, ACTB, MEF2D, CDC5L, PCDH11X, CIBAR1, GNA15, ATP2C2, CXCL1, MOSPD3, ALDH3B1, RNASE1, SNN, BAX, PLAUR, USP27X-DT, SYNGR1, MCM8, MTA1, KCNB1, MAMLD1, ADAM11, LGALS8, SPEF1, HTR4, DMTN, NCR2, KMT5C, NCR1, SEMA3F, HMGA2, AFDN, GLG1, INF2, PRR15L, FADS2, PTBP3, TEAD3, F7, HLCS, TMPRSS11D, GRM7, DMC1, LAIR2, LRMDA, ROBO4, BIRC7, DDIT3, DUSP9, PHF1, SLC6A5, ITPKC, SNTA1, CTXND1, GNG4, SLC12A3, VGLL3, STYK1, PYGL, BRD3OS, MAP2K3, P2RY4, RPGRIP1, ANKRD26, GLP1R, NOP56, KCNH2, TRIM48, RPL18, LUZP1, ADCY10, ARRB1, CHST4, ROS1, CEACAM5, ADARB1, BTN1A1, ZNF362, LPAR1, SNCA, LCN10, ATP1B4, NEURL1, BTNL3, BIK, TACR1, PRX, CAPS, DSP, CFC1, TUT1, ACAA2, ENSG00000301105, ANO7, NPEPL1, PDGFB, NMT2, EPHB6, KLF2, RNF122, TMEM63A, SGSM2, MTSS1, SPACA4, ODAD3, EPB41L1, ACSL6, PQBP1, HS3ST2, HRK, SPAG8, LRRC15, DUSP3, LDHAL6B, ASH1L, NOCT, MAPK14, VENTXP1, ERCC2, GPR27, KCNK10, ARG1, SCNN1A, CDKN2B-AS1, CCDC33, MAPK1, ANXA8, AMPH, SAA4, MAST4, CELA2B, MOB3A, PKP2, IL22RA1, SYT12, COX6A2, NAP1L1, CEACAM1, MAN1C1, CRYM, AZGP1, FBXO9, MRC2, IMPDH1, PIK3R5, KCNIP1, GIT1, LARP7, ETV7, SIGLEC7, FURIN, CACNA1I, MPP3, AMELX, ARHGEF16, CD80, SEMA4G, PIN4, DDR1, SHANK2, S100A12, B3GNT4, CR1, SLC6A8, ZNF263, ULBP1, PIK3CD, MLPH, OR2H2, CEACAM6, RABEP2, MXRA8, KLK13, HORMAD2, NTRK3, HOXA6, HLA-DMB, SYCP2, CIDEC, CNR2, CCNP, PCDH1, NOS1, GJB3, FXYD3, DNAI4, SCN10A, REM1, PDE3B, CCDC71, TAAR2, LTBP2, RBM38, PI16, VDR, PICK1, GP1BA, AKR1C1, NR4A1, RPS6KA4, TCEAL2, PGAP4, GNA11, TCP10L, PLA2G5, DRD5, TNFRSF13B, PMP2, NIPAL2, PINK1, SASH1, NUP210, GSTM5, DAO, POFUT2, PBX2P1, CHRNA6, MIR3147HG, NACC1, LMNA, MAPK8IP2, CD22, SLC22A14, PTCRA, CDC42EP4, TSNAXIP1, GSTA4, COL11A2, MYBPC1, RIN1, CNMD, OLAH, ZNF324B, PLXNA1, RAB11B, MGC16275, PTGES, CTAGE9, ENTREP1, ACTN2, TOR4A, KIF5A, SMIM10L2A, ZNF335, NQO1, FLRT2, NOXA1, ABCG4, NF1, GNG2, LRRC41, MASP2, TRPV1, MIR23AHG, PLLP, TMEM40, CTRB2, FMOD, SGSM3, ADH1A, DUSP8, CEP170B, ARFRP1, API5, GGTA1, GRB10, SYDE1, EPHB4, OR2C1, HMGA1P4, RAB11FIP5, DDX54, AMN, MMP14, TRIOBP, TNFAIP6, NRP2, ALPL, CDK13, MRPL28, DOK1, BTG2-DT, ITGA2B, ALPP, CALB2, OR1E3, RIPPLY3, GABBR1, BEX1, AKAP7, IL18BP, STRA6, GCHFR, SAP30-DT, TRMT61A, MPP2, LINC02574, RNASET2, IGKC, ARHGAP44, MITF, VASP, ACAD10, EFHC2, HUS1, NRG1, CAMK1G, SAMD14, PPFIA3, ATL2, SSTR2, WIPI2, TNF, KIAA0586, LIMA1, DDAH2, SPATA2L, HPCAL4, CCR6, CEBPA-DT, C1QL1, PML, BPIFA1, TNFRSF8, RPL37A, LINC03100, MIR9-1HG
